Organism: Rattus norvegicus
Source: Reactome, Enrichment Map gene sets
Note: members projected from human orthologs

Genes (22):
- Cct2 (chaperonin containing TCP1 subunit 2)
- Cct7 (chaperonin containing TCP1 subunit 7)
- Cops2 (COP9 signalosome subunit 2)
- Cops4 (COP9 signalosome subunit 4)
- Cpsf7 (cleavage and polyadenylation specific factor 7)
- Cul3 (cullin 3)
- Gps1 (G protein pathway suppressor 1)
- Hnrnpc (heterogeneous nuclear ribonucleoprotein C)
- Myo6 (myosin VI)
- Pde5a (phosphodiesterase 5A)
- Rbbp6 (RB binding protein 6, ubiquitin ligase)
- Rbmx (RNA binding motif protein, X-linked)
- Rhobtb1 (Rho-related BTB domain containing 1)
- Rnf20 (ring finger protein 20)
- Rock1 (Rho-associated coiled-coil containing protein kinase 1)
- Rock2 (Rho-associated coiled-coil containing protein kinase 2)
- Spen (spen family transcriptional repressor)
- Srrm1 (serine and arginine repetitive matrix 1)
- Stk38 (serine/threonine kinase 38)
- Tra2b (transformer 2 beta)
- Txnl1 (thioredoxin-like 1)
- Vim (vimentin)

Pathway: RHOBTB1 GTPase cycle
Identifier: R-RNO-9013422.1
